D-glutamate cyclase activity
Gallus gallus, Gene Ontology annotations

Catalysis of the reaction: D-glutamate = 5-oxo-D-proline + H2O.

Identifier: GO:0047820
Parent terms: is a cyclase activity; is a hydro-lyase activity
Aspect: molecular function
Evidence codes: IEA electronic annotation

Genes annotated directly (1):
- DGLUCY (D-glutamate cyclase): enables, IEA
